UBLC1
Homo sapiens, Harmonizome dataset CCLE Cell Line Gene Mutation Profiles

cell line derived from urinary_tract (Cancer Cell Line Encyclopedia)

Set type: cell line
Association: gene-cell line associations by mutation of gene in cell line
Measurement: gene mutation by hybrid capture sequencing

Genes (80):
EPHA6, PRCC, ABCC3, CEP43, UBR5, MUC1, ADAM17, ALPK1, NPR1, EP300, MCM3AP-AS1, SNX19, PIK3C2G, CDK17, CTBP2, RIMS2, ADAM28, MAML3, MRE11, TCL1A, PRKDC, RRM2, PAFAH1B2, MTOR, HIF1A,
FLI1, SCYL3, KALRN, SLC6A8, VPS13B, OBSCN, HEPH, GRIA3, HDAC4, AAK1, MAP3K14, STK31, ILK, PLD1, MAP3K1, TRRAP, CDC42BPA, ADGRG4, CDK11B, MYH9, TEC, MAP4K5, AKAP12, DLC1, PLAT,
KLK7, CLTCL1, TMEM123, RPGRIP1, VEGFC, NCAM1, TP53, FMN2, MMP8, CHD1, NR1H2, TCF21, SPTAN1, TTN, NFIA, GUCY2C, NEK3, RECQL4, ITPR2, BCR, MLLT3, PGGT1B, MN1, EGFR, CUBN,
TPR, SGK1, CDK3, SMURF2, ETV1
